Organism: Homo sapiens
Source: ChEA3 tissue library, breast
Content: genes co-expressed with the factor in samples of this tissue

Co-expressed genes (300):
GIGYF1, RP4-800G7.2, ZNF862, NPIPA1, CUL9, ZNF276, ZNF316, SLC12A9, ZNF767P, LRCH4, FASTK, LENG8, MAN2C1, MROH1, ZNF337, NPEPL1, WASH3P, LPIN3, INO80E, TMEM198B, CCNL2, MZF1, ZFTRAF1, AGAP3, CLASRP,
AC138969.4, KMT2B, AP1G2, DENND4B, RP11-274B21.3, RHOT2, PCED1A, SNRNP70, HOOK2, CICP14, TAF1C, WDR6, PTOV1, MAU2, TTLL3, WASH2P, CHKB, RHBDF1, CDK5RAP3, INPPL1, ZNF692, REPIN1, SGSM2, PPP6R2, NPIPB5,
PAN2, GLI4, FHIP2B, SPPL2B, CLK2, KIFC2, D2HGDH, DMAP1, SYMPK, SNAPC4, CAPN15, IRF3, AGAP6, EML3, NISCH, PKD1, RAB11FIP3, YJU2B, MTA1, CHKB-CPT1B, DOCK6, CCDC57, ZMIZ2, CYBC1, CDK10,
KLHDC4, PARP6, KAT2A, ZBTB48, NEURL4, AHSA2P, GGA1, PACS2, VPS9D1, RNF44, LMF1, TNK2, APBB3, SRRM2, STK36, ABCB8, CUL7, FAAP100, BRF1, FBRSL1, PKD1P1, YPEL3, GABBR1, PILRB, FCSK,
SLC4A2, MICAL1, HAGHL, DHX34, TUBGCP6, DMPK, PRKRIP1, HDAC10, TYK2, TRMT2A, CPT1B, SLC25A29, MAPK8IP3, ARHGEF1, RNF31, ACIN1, CIAO3, TRAPPC14, ZNF213, AFG3L1P, TBC1D17, FAM193B, WASH6P, BICRA, CPSF1,
TAFAZZIN, CFAP410, INTS3, LZTR1, GAK, TBC1D10B, PNKP, RUSF1, PKD1P6, ANKZF1, ZNF282, HDAC7, WDR27, SCRIB, ADCK5, KCTD13, IFT140, CC2D1A, TBC1D9B, TEPSIN, INTS11, FLYWCH1, THBS3, PIDD1, SGSH,
NUMA1, NRBP2, ZNF444, DRC4, EHMT2, DPH7, CLCN7, MIB2, AMDHD2, TOP3B, CABIN1, ANO9, ECHDC2, ZNF786, ZNF212, MATCAP1, NINL, LIME1, DPP7, ANAPC2, ATP13A1, CAPN10, PPP1R12C, HSF4, ENOSF1,
NME3, HEXD, PPP1R16A, TCF25, POLR3E, NBEAL2, TELO2, B4GALNT4, OBSCN, PHKA2, POLL, CCDC159, DGCR8, NPIPB3, INPP5E, C1orf159, RP11-231C14.4, PIEZO1, EP400P1, ATAD3B, MAPK11, USP20, E4F1, JRK, TMEM259,
MGRN1, RGL2, AC093838.4, PIGQ, MUM1, PLXNB1, ZFYVE27, TSC2, TRABD, SETDB1, RFNG, STK11, CH17-5A7.1, ZC3H4, TMEM86B, SIGIRR, PTP4A3, RTEL1-TNFRSF6B, WASH7P, RABEP2, ZNF512B, SYNGAP1, TNRC18, TECPR1, RP11-958N24.1,
WDR59, ARFGAP1, MOV10, CSAD, POLM, GTF2IRD2B, CRAMP1, BICDL2, ARHGAP33, PLXNA3, RP11-1212A22.4, MIIP, MST1, FBXO41, MBD6, AKAP8L, VASH1, ZNF775, PRR12, AKAP17A, DUS1L, DTX3, ENGASE, CIRBP, SAP25,
SUGP2, GRK2, URGCP, FAAH, SLC35E2B, PPIL2, FAM156B, PCNX3, MICALL2, MAP3K11, SDHAP1, TNFRSF25, WASHC1, MNMIP1, RP11-384K6.6, ULK1, EME2, GRAMD1A, SBNO2, LZTS2, DDX11, RAB40C, SIRT7, CROCC, PLCG1,
MMP25, BRD1, R3HDM2, ACAD10, FO538757.1, TJAP1, COQ4, PLEKHG4, SEMA4C, KATNIP, TRMT1, DGKZ, TNFRSF14, INTS1, SZT2, FBXL19, SLC38A10, FBXO46, BTBD2, WBP1, MAZ, SMARCD3, IDUA, HIP1R, METTL25B

Transcription factor: ZNF783 (zinc finger protein 783)
